# PMC11801220-NIHMS2038999-supplement-14.xlsx-Inh-MEF2C-gene_MEF2C

Organism: Homo sapiens
Source: Harmonizome dataset Rummagene Transcription Factor Associations 2026
Set type: transcription factor
Association: gene-transcription factor associations from automated text-mining of biomedical literature
Measurement: association by text-mining

Genes (92):
AHI1, ARHGAP6, ASIC2, CA10, CACNA2D1, CADPS2, CAMKMT, CDH13, CDH18, CDH8, CELF4, CFAP54, CHD5, CLSTN2, CNTN3, CNTN4, COL25A1, CSMD2, DMD, DSCAM, EBF1, EBF2, EBF3, EDIL3, ERBB4,
ESR1, EYA2, EZR, FRMPD4, GAB2, GALNT18, GRID1, GRID2, GRIK2, GRIN1, HCN1, HOMER1, IFITM10, KCNIP4, KCNN3, KIRREL3, LAMA1, LDB2, LIMA1, LIX1, LMX1B, LTBP1, MAPK4, MPPED2, NBEAL1,
NCKAP5, NECAB1, NEDD4L, NETO1, NKAIN3, NRP1, NTRK3, NXPH1, PCDH15, PHACTR1, PRKD1, PRR16, PTPRD, RAPGEF2, RECK, RORA, RSRP1, SERPING1, SGCD, SHISA6, SLC24A4, SLC35F4, SLC6A1, SLC6A11, SNTG1,
SRRM2, SRRM4, STAU2, SV2C, SYN3, SYTL2, TENM2, TRPM3, TRPS1, TSHZ3, UBXN7, VAV2, VSTM2L, VWA5B2, VWC2, ZBTB16, ZNF804B

Study: PMC11801220
